Organism: Caenorhabditis elegans
Source: WormEnrichr library Coexpression Predicted GO Biological Process 2018
Set type: genes predicted for the term from their co-expression with genes already linked to it

Genes (143):
- act-2 (Actin-2)
- air-1 (Aurora kinase)
- ama-1 (DNA-directed RNA polymerase II subunit RPB1)
- ani-1 (Anillin-like protein 1)
- aos-1 (SUMO-activating enzyme subunit aos-1)
- bath-41 (BTB and MATH domain-containing protein 41)
- bath-42 (BTB and MATH domain-containing protein 42)
- bub-3 (Mitotic checkpoint protein bub-3)
- C11D2.4 (Queuosine 5'-phosphate N-glycosylase/hydrolase)
- ccr-4 (poly(A)-specific ribonuclease)
- cdc-25.1 (M-phase inducer phosphatase cdc-25.1)
- cdk-1 (Cyclin-dependent kinase 1)
- cfp-1 (CXXC-type zinc finger protein 1)
- cpb-3 (Cytoplasmic polyadenylation element-binding protein 3)
- cpna-3 (VWFA domain-containing protein)
- cpsf-1 (Cleavage/polyadenylation specificity factor A subunit C-terminal domain-containing protein;putative cleavage and polyadenylation specificity factor subunit 1)
- crml-1 (CARMIL pleckstrin homology domain-containing protein)
- ddx-15 (Pre-mRNA-splicing factor ATP-dependent RNA helicase ddx-15;RNA helicase)
- ddx-17 (RNA helicase)
- depd-5 (DEP domain-containing protein)
- dkc-1 (Putative H/ACA ribonucleoprotein complex subunit 4)
- drp-1 (Dynamin-1-like protein drp-1)
- dscc-1 (Sister chromatid cohesion protein DCC1)
- dyci-1 (WD_REPEATS_REGION domain-containing protein)
- edc-3 (DFDF domain-containing protein)
- efl-1 (E2F/DP family winged-helix DNA-binding domain-containing protein)
- egl-45 (Eukaryotic translation initiation factor 3 subunit A)
- eif-2A (Eukaryotic translation initiation factor 2A)
- eif-2gamma (protein-synthesizing GTPase)
- ergo-1 (Piwi domain-containing protein;Piwi-like protein ergo-1)
- F26F2.7 (Protein TAPT1 homolog)
- F56F11.4 (AAA+ ATPase domain-containing protein)
- fzy-1 (WD repeat-containing protein fzy-1)
- gip-1 (Gamma tubulin complex component protein N-terminal domain-containing protein;Gamma-tubulin complex component)
- gld-3 (Defective in germ line development protein 3)
- haf-3 (ABC transmembrane type-1 domain-containing protein)
- hcf-1 (Host cell factor homolog hcf-1)
- him-17 (High Incidence of Males (increased X chromosome loss))
- hsr-9 (Protein hsr-9)
- icp-1 (Inner centromere protein ARK-binding domain-containing protein)
- ifet-1 (Translational repressor ifet-1)
- imb-2 (Importin N-terminal domain-containing protein)
- imb-3 (Importin N-terminal domain-containing protein)
- isw-1 (Chromatin-remodeling complex ATPase chain isw-1)
- lag-1 (Suppressor of hairless protein homolog)
- let-92 (Serine/threonine-protein phosphatase 2A catalytic subunit)
- lex-1 (Tat-binding homolog 7)
- lmn-1 (Lamin-1)
- mcm-10 (Protein MCM10 homolog)
- mcm-4 (DNA replication licensing factor mcm-4)
- mcm-7 (DNA replication licensing factor MCM7)
- meg-1 (Protein meg-1)
- meg-2 (Protein meg-2)
- mei-1 (Meiotic spindle formation protein mei-1)
- mex-5 (Zinc finger protein mex-5)
- mog-1 (putative pre-mRNA-splicing factor ATP-dependent RNA helicase mog-1)
- mre-11 (Double-strand break repair protein mre-11)
- mtr-4 (mRNA transport homolog 4)
- mus-101 (BRCT domain-containing protein)
- mut-7 (Exonuclease mut-7)
- nasp-2 (Tetratricopeptide SHNi-TPR domain-containing protein)
- npp-10 (Nuclear pore complex protein Nup98)
- npp-11 (Nsp1_C domain-containing protein)
- npp-13 (Nuclear pore protein)
- npp-14 (Nuclear pore complex protein 14)
- npp-15 (Nuclear pore complex protein 15)
- npp-5 (Nuclear pore complex protein 5)
- npp-6 (NUP160 middle TPR domain-containing protein)
- npp-8 (Nucleoporin Nup133/Nup155-like C-terminal domain-containing protein;Nucleoporin Nup133/Nup155-like N-terminal domain-containing protein;Nucleoporin_N domain-containing protein)
- npp-9 (Nuclear Pore complex Protein)
- paa-1 (putative serine/threonine-protein phosphatase PP2A regulatory subunit)
- pam-1 (Puromycin-sensitive aminopeptidase)
- patr-1 (Protein PAT1 homolog 1)
- pbs-2 (Proteasome subunit beta)
- pbs-7 (Proteasome subunit beta)
- pcn-1 (Proliferating cell nuclear antigen)
- pfs-2 (pre-mRNA 3' end processing protein pfs-2)
- pgap-1 (GPI inositol-deacylase)
- pig-1 (Maternal embryonic leucine zipper kinase)
- pkc-3 (Protein kinase C-like 3)
- plk-1 (Serine/threonine-protein kinase plk-1)
- pold-1 (DNA polymerase delta catalytic subunit)
- pole-1 (DNA polymerase epsilon catalytic subunit)
- pos-1 (RNA-binding protein pos-1)
- pri-1 (DNA primase small subunit)
- prmt-9 (PRotein arginine MethylTransferase)
- prp-19 (Pre-mRNA-processing factor 19)
- rad-23 (UV excision repair protein RAD23)
- rad-51 (DNA repair protein RAD51 homolog)
- ran-1 (GTP-binding nuclear protein ran-1)
- ran-2 (Ran GTPase-activating protein 2)
- ran-3 (Regulator of chromosome condensation)
- rga-3 (Rho-GAP domain-containing protein)
- rnr-1 (Ribonucleoside-diphosphate reductase large subunit)
- rpn-1 (26S proteasome non-ATPase regulatory subunit 2)
- rpn-10 (26S proteasome non-ATPase regulatory subunit 4)
- rpn-11 (26S proteasome non-ATPase regulatory subunit 14)
- rpn-13 (Proteasomal ubiquitin receptor ADRM1 homolog)
- rpn-5 (PCI domain-containing protein)
- rpn-9 (26S proteasome non-ATPase regulatory subunit 13)
- rpt-1 (26S proteasome regulatory subunit 7)
- rpt-2 (putative 26S proteasome regulatory subunit 4)
- rpt-5 (26S protease regulatory subunit 6A)
- ruvb-2 (RuvB-like 2)
- samp-1 (Transmembrane protein 201 homolog)
- scc-2 (Nipped-B-like protein scc-2)
- sftb-1 (Splicing factor 3B subunit 1 domain-containing protein)
- spn-4 (RRM domain-containing protein)
- spt-16 (FACT complex subunit spt-16)
- stt-3 (Dolichyl-diphosphooligosaccharide--protein glycosyltransferase subunit stt-3)
- sun-1 (Sun domain-containing protein 1)
- sup-17 (Disintegrin and metalloproteinase domain-containing protein 10 homolog)
- swsn-2.2 (SWI/SNF chromatin-remodeling accessory subunit 2)
- T07F8.4 (ELM2 domain-containing protein)
- tba-1 (Tubulin alpha chain)
- tba-2 (Tubulin alpha-2 chain)
- tbg-1 (Tubulin gamma chain)
- tbp-1 (TATA-box-binding protein)
- tdpt-1 (5'-tyrosyl-DNA phosphodiesterase)
- tftc-3 (TPR_REGION domain-containing protein)
- tim-1 (Protein timeless homolog)
- tlk-1 (Protein kinase domain-containing protein;Serine/threonine-protein kinase tousled-like 1)
- top-2 (DNA topoisomerase 2 top-2)
- top-3B (DNA topoisomerase)
- uba-1 (E1 ubiquitin-activating enzyme)
- ubc-9 (SUMO-conjugating enzyme UBC9)
- ufd-3 (PUL domain-containing protein;Ubiquitin fusion degradation protein 3 homolog)
- ulp-1 (Sentrin-specific protease)
- ulp-2 (Ubiquitin-like protease 2;Ubiquitin-like protease family profile domain-containing protein)
- usip-1 (U6 snRNA-specific terminal uridylyltransferase)
- usp-5 (Ubiquitin carboxyl-terminal hydrolase)
- vps-39 (CNH domain-containing protein;Vacuolar protein sorting-associated protein 39 homolog)
- W04B5.5 (non-specific serine/threonine protein kinase)
- wapl-1 (WAPL domain-containing protein;Wings apart-like protein homolog 1)
- wee-1.3 (Membrane-associated tyrosine- and threonine-specific cdc2-inhibitory kinase wee-1.3)
- xpd-1 (General transcription and DNA repair factor IIH helicase subunit XPD)
- xpo-1 (Exportin-1 C-terminal domain-containing protein;Importin N-terminal domain-containing protein)
- xpo-2 (Exportin-2;Exportin-2 C-terminal domain-containing protein)
- zen-4 (Kinesin-like protein)
- zipt-2.4 (Zinc transporter ZIP3)
- ZK524.4 (SNF-related serine/threonine-protein kinase)
- zwl-1 (Protein zwilch homolog)
- zyg-12 (Zygote defective protein 12)

Gene set: protein complex subunit organization (GO:0071822)
